Gene list: YSL
Species: Danio rerio
Database: FishEnrichr library Phenotype GeneRIF Predicted zscore
Set type: genes predicted for the term from their co-expression with genes already linked to it

Genes (101):
lft2, caprin2, aplnrb, tjp3, rac1a, nus1, sox19b, mylk3, eomesa, jmjd6, st14a, aurka, hmmr, ifi30a, cdt1, aspm, mcamb, prmt6, uhrf1, rrm2, dtnba, her5, her11, tbp, kcnh6a,
pitpnaa, lrrc39, pnn, cxcl8a, mylipa, flii, sall4, slc25a25a, il1b, tnnt2a, tspan36, elovl7b, irag2, smad5, cdc6, nppb, havcr1, cdc25b, dvl2, plxnb2a.1, klf17, ncaph, rnf207b, tnpo2a, tpcn2,
ctcf, wnt11, rarab, ofd1, irf6, tnfa, tnfb, hcfc1a, trpv4, epcam, buc, cnp, lnx2b, llgl2, dtl, gata5, ddx39ab, epb41l5, rbpja, snai1a, itga5, sass6, gna13b, ncapd2, tdgf1,
cmlc1, csf3a, spns1, slc7a7, mpeg1.1, grhl3, rock2a, esco2, gdf3, cnot8, ror2, mid1ip1l, hspb11, plk1, cdh1, pard6gb, ctnnb2, pak4, ctnna1, pwp2h, nppa, tmprss4a, racgap1, slc43a1a, pou5f3,
irx7
